Organism: Homo sapiens
Source: Probes & Drugs

Targets (18):
- GRK6 (G protein-coupled receptor kinase 6): biochemical pActivity 5.15
- POS-1: biochemical pActivity 4.45
- FFP: biochemical pActivity 5.2
- PKM (pyruvate kinase M1/2): biochemical pActivity 5.25
- TLR2 (toll like receptor 2): biochemical pActivity 5.77
- MAPT (microtubule associated protein tau): biochemical pActivity 4.72
- MEX-5: biochemical pActivity 6.06
- MPI (mannose phosphate isomerase): biochemical pActivity 4.71
- FBXO3 (F-box protein 3): biochemical pActivity 4.95
- TGR: biochemical pActivity 5.65
- TLR1 (toll like receptor 1): biochemical pActivity 5.77
- ALDH1A1 (aldehyde dehydrogenase 1 family member A1): biochemical pActivity 5.0
- KDM4E (lysine demethylase 4E): biochemical pActivity 5.5
- NSD2 (nuclear receptor binding SET domain protein 2): biochemical pActivity 4.76
- TLR6 (toll like receptor 6): biochemical pActivity 5.24
- RECQL (RecQ like helicase): biochemical pActivity 5.85
- POLB (DNA polymerase beta): biochemical pActivity 5.95
- L3MBTL1 (L3MBTL histone methyl-lysine binding protein 1): biochemical pActivity 6.25

Compound: MMG-11
